# response to dietary excess

Organism: Mus musculus
Source: Gene Ontology annotations
Aspect: biological process
Evidence codes: IDA direct assay; IEA electronic annotation; IGI genetic interaction; IMP mutant phenotype; ISO sequence orthology; ISS sequence or structural similarity

The physiological process in which dietary excess is sensed by the central nervous system, resulting in a reduction in food intake and increased energy expenditure.

Genes annotated directly (26):
- Acvr1c (activin A receptor, type IC): acts upstream of or within, IMP PMID:18480259
- Apoe (apolipoprotein E): acts upstream of or within, IMP PMID:17720994
- Cfh (complement component factor h): acts upstream of or within, IMP PMID:25991857
- Clic5 (chloride intracellular channel 5): acts upstream of or within, IMP PMID:20357015
- Cntn2 (contactin 2): involved in, IMP (part of fat cell differentiation) PMID:22752552
- Cntnap2 (contactin associated protein-like 2): involved in, IMP (part of fat cell differentiation) PMID:22752552
- Enpp1 (ectonucleotide pyrophosphatase/phosphodiesterase 1): involved in, IMP PMID:25368121; IMP PMID:31730234
- Gdf3 (growth differentiation factor 3): acts upstream of or within, IMP PMID:18480259
- Gpr180 (G protein-coupled receptor 180): acts upstream of or within, IMP PMID:36726016
- Hsp90aa1 (heat shock protein 90, alpha (cytosolic), class A member 1): involved in, IEA
- Lep (leptin): acts upstream of or within, IGI with Vgf PMID:12177191; IMP PMID:16141392 | involved in, ISO; IEA
- Lipa (lipase A, lysosomal acid type): acts upstream of or within, IMP PMID:30639734; IMP PMID:31023823
- Mapk14 (mitogen-activated protein kinase 14): involved in, IMP (part of response to insulin) PMID:19948881
- Pcsk1n (proprotein convertase subtilisin/kexin type 1 inhibitor): acts upstream of or within, IDA PMID:16631141
- Pnpla3 (patatin-like phospholipase domain containing 3): involved in, IMP PMID:22560221
- Pparg (peroxisome proliferator activated receptor gamma): acts upstream of or within, IDA PMID:24703703
- Ppargc1a (peroxisome proliferative activated receptor, gamma, coactivator 1 alpha): acts upstream of or within, IDA PMID:24726645
- Prlh (prolactin releasing hormone): acts upstream of or within, IMP PMID:19033670
- Rasal2 (RAS protein activator like 2): involved in, IMP PMID:28580280
- Rmi1 (RecQ mediated genome instability 1): acts upstream of or within, IMP PMID:20050919
- Sgip1 (SH3-domain GRB2-like (endophilin) interacting protein 1): involved in, ISS; ISO
- Slc25a25 (solute carrier family 25 (mitochondrial carrier, phosphate carrier), member 25): acts upstream of or within, IMP PMID:21296886
- Stk39 (serine/threonine kinase 39): involved in, IMP PMID:24761002
- Tbl1xr1 (Tbl1x/y related 1): acts upstream of or within, IMP PMID:23499424
- Vgf (VGF nerve growth factor inducible): acts upstream of or within, IGI with Lep PMID:12177191; IDA PMID:16631141
- Wnk4 (WNK lysine deficient protein kinase 4): involved in, IMP PMID:22550170; IMP PMID:24761002; IMP PMID:28314693

Further genes annotated to more specific terms (22):
Adrb3, Cckar, Mc4r, Trpv1, Gdf15, Guca2b, Adrb1, Sctr, Ucp1, Trpv4, Adrb2, Gpr39, Gfral, Sct, Appl2, C1qtnf4, Bmp8b, Sorl1, Oma1, Col6a1, Nmur2, Fabp1

Identifier: GO:0002021
Parent terms: is a response to nutrient levels; is a energy homeostasis
Child terms with annotated genes: reduction of food intake in response to dietary excess (11); diet induced thermogenesis (16)
